Interneuron
Homo sapiens, Enrichr library Jensen TISSUES

Set type: genes or proteins expressed in a tissue or cell type
Resource: http://tissues.jensenlab.org/

Genes (14):
AACS ARX CLSTN2 DBX2 DLX1 DLX6 EVX1 GSX1 LHX3 LHX6 NECAB1 NPAS1 SOX14 SP8
